Gene set: PMC3190874__F2
Species: Homo sapiens
Database: Harmonizome dataset PFOCR Pathway Figure Associations 2024
Description: FcERI signaling pathway is negatively regulated by a number of cell surface and intracellular proteins that act at various points in the FcERI signaling network (Pathway Figure Optical Character Recognition, )
Study: PMC3190874
Link: https://pfocr.wikipathways.org/figures/PMC3190874__F2.html
Set type: pathway
Association: protein-pathway associations extracted from figures in published literature
Measurement: association by literature curation

Genes (8):
- CSK (C-terminal Src kinase)
- TRPM4 (transient receptor potential cation channel subfamily M member 4)
- LAT (linker for activation of T cells)
- LYN (LYN proto-oncogene, Src family tyrosine kinase)
- SYK (spleen associated tyrosine kinase)
- TLR4 (toll like receptor 4)
- BTK (Bruton tyrosine kinase)
- FYN (FYN proto-oncogene, Src family tyrosine kinase)
